Organism: Rattus norvegicus
Source: Gene Ontology annotations
Aspect: biological process
Evidence codes: IBA biological aspect of ancestor; IEA electronic annotation; ISO sequence orthology

Genes annotated directly (1):
- Ssc5d (scavenger receptor cysteine rich family member with 5 domains): involved in, IBA; IEA; ISO

Further genes annotated to more specific terms (3):
Tlr1, Tlr2, Tlr6

GO term: detection of bacterial lipoprotein
The series of events in which a bacterial lipoprotein stimulus is received by a cell and converted into a molecular signal. Bacterial lipoproteins are lipoproteins characterized by the presence of conserved sequence motifs called pathogen-associated molecular patterns (PAMPs).
Identifier: GO:0042494
Parent terms: is a detection of molecule of bacterial origin; is a response to bacterial lipoprotein; part of detection of bacterium
Child terms with annotated genes: detection of bacterial lipopeptide (3)
